# frozen

Organism: Homo sapiens
Source: Harmonizome dataset GeneRIF Biological Term Annotations
Set type: biological term
Association: gene-biological term associations from literature-supported statements describing functions of genes
Measurement: association by literature curation

Genes (36):
- MDM2 (MDM2 proto-oncogene)
- COL4A2 (collagen type IV alpha 2 chain)
- ARR3 (arrestin 3)
- TGFB1 (transforming growth factor beta 1)
- GPC1 (glypican 1)
- PPARA (peroxisome proliferator activated receptor alpha)
- SDC2 (syndecan 2)
- VEGFA (vascular endothelial growth factor A)
- KCNH2 (potassium voltage-gated channel subfamily H member 2)
- FOXP3 (forkhead box P3)
- TNF (tumor necrosis factor)
- KLKB1 (kallikrein B1)
- CNR2 (cannabinoid receptor 2)
- AFP (alpha fetoprotein)
- NT5E (5'-nucleotidase ecto)
- COL4A5 (collagen type IV alpha 5 chain)
- IDH1 (isocitrate dehydrogenase (NADP(+)) 1)
- SCN5A (sodium voltage-gated channel alpha subunit 5)
- CD44 (CD44 molecule (IN blood group))
- COL1A1 (collagen type I alpha 1 chain)
- CAV1 (caveolin 1)
- EGFR (epidermal growth factor receptor)
- ATP7A (ATPase copper transporting alpha)
- SPN (sialophorin)
- CRP (C-reactive protein)
- TOP1 (DNA topoisomerase I)
- MUC16 (mucin 16, cell surface associated)
- CEACAM5 (CEA cell adhesion molecule 5)
- TUBB3 (tubulin beta 3 class III)
- MITF (melanocyte inducing transcription factor)
- PPARG (peroxisome proliferator activated receptor gamma)
- PNLIP (pancreatic lipase)
- TYMS (thymidylate synthetase)
- MAPK10 (mitogen-activated protein kinase 10)
- ERBB2 (erb-b2 receptor tyrosine kinase 2)
- MTHFR (methylenetetrahydrofolate reductase)
